# hexose biosynthetic process

Organism: Homo sapiens
Source: Gene Ontology annotations
Aspect: biological process
Evidence codes: IBA biological aspect of ancestor; IDA direct assay

The chemical reactions and pathways resulting in the formation of hexose, any monosaccharide with a chain of six carbon atoms in the molecule.

Genes annotated directly (1):
- CHST15 (carbohydrate sulfotransferase 15): involved in, IDA PMID:11572857; IBA

Further genes annotated to more specific terms (43):
- AKR1B1 (aldo-keto reductase family 1 member B)
- ALDOA (aldolase, fructose-bisphosphate A)
- ALDOB (aldolase, fructose-bisphosphate B)
- ALDOC (aldolase, fructose-bisphosphate C)
- ATF4 (activating transcription factor 4)
- CRTC2 (CREB regulated transcription coactivator 2)
- CRY1 (cryptochrome circadian regulator 1)
- ENO1 (enolase 1)
- ENO2 (enolase 2)
- ENO3 (enolase 3)
- FBP1 (fructose-bisphosphatase 1)
- FBP2 (fructose-bisphosphatase 2)
- G6PC1 (glucose-6-phosphatase catalytic subunit 1)
- G6PC2 (glucose-6-phosphatase catalytic subunit 2)
- G6PC3 (glucose-6-phosphatase catalytic subunit 3)
- GAPDH (glyceraldehyde-3-phosphate dehydrogenase)
- GAPDHS (glyceraldehyde-3-phosphate dehydrogenase, spermatogenic)
- GOT1 (glutamic-oxaloacetic transaminase 1)
- GPI (glucose-6-phosphate isomerase)
- MDH2 (malate dehydrogenase 2)
- PC (pyruvate carboxylase)
- PCK1 (phosphoenolpyruvate carboxykinase 1)
- PCK2 (phosphoenolpyruvate carboxykinase 2, mitochondrial)
- PER2 (period circadian regulator 2)
- PFKFB1 (6-phosphofructo-2-kinase/fructose-2,6-biphosphatase 1)
- PFKFB2 (6-phosphofructo-2-kinase/fructose-2,6-biphosphatase 2)
- PFKFB3 (6-phosphofructo-2-kinase/fructose-2,6-biphosphatase 3)
- PFKFB4 (6-phosphofructo-2-kinase/fructose-2,6-biphosphatase 4)
- PGAM1 (phosphoglycerate mutase 1)
- PGAM2 (phosphoglycerate mutase 2)
- PGK1 (phosphoglycerate kinase 1)
- PGK2 (phosphoglycerate kinase 2)
- PGM1 (phosphoglucomutase 1)
- PPARGC1A (PPARG coactivator 1 alpha)
- RBP4 (retinol binding protein 4)
- SDS (serine dehydratase)
- SLC25A10 (solute carrier family 25 member 10)
- SLC25A11 (solute carrier family 25 member 11)
- SLC25A13 (solute carrier family 25 member 13)
- SLC37A4 (solute carrier family 37 member 4)
- SLC39A14 (solute carrier family 39 member 14)
- SORD (sorbitol dehydrogenase)
- TPI1 (triosephosphate isomerase 1)

Identifier: GO:0019319
Synonyms: hexose anabolism; hexose biosynthesis; hexose formation; hexose synthesis
Parent terms: is a hexose metabolic process; is a monosaccharide biosynthetic process
Child terms with annotated genes: gluconeogenesis (41); fructose biosynthetic process (2)
